nuclear import (GO:0051170)
Saccharomyces cerevisiae, YeastEnrichr library GO Biological Process 2018

Set type: genes annotated to a Gene Ontology biological process

Genes (53):
FMP52, MLP1, NUP120, WTM1, NUP2, GSP2, PBS2, SXM1, NUP49, NUP145, GPN2, KAP120, CSE1, IWR1, RTP1, KAP95, NUP82, NUP57, NUP100, RTG2, NUP53, NUP188, CMD1, NSP1, MOG1,
KAP104, NUP85, GSP1, NIC96, NUP133, POM34, MTR2, GPN3, POM152, KAP123, YRB1, PSE1, SYO1, NUP157, NUP84, NUP170, NUP116, NUP1, SRP1, RNA1, ACC1, NTF2, MTR10, NAP1, KAP122,
NMD5, NPA3, KAP114
